Relations of Homo sapiens THAP5 in MSigDB transcription factor motif sets, through Pathway Commons

THAP5 has its expression controlled by ELK1; GABPA; GABPB2; MYC; NRF1.